# Machado-Joseph disease type 3

Organism: Homo sapiens
Source: GenCC gene-disease validity submissions

Genes (1):
- ATXN3 (ataxin 3): supportive (autosomal dominant, Orphanet)

Identifier: MONDO:0017176
